Relations of Saccharomyces cerevisiae RRP9 in curated interaction databases, through Pathway Commons

RRP9 interacts with BMS1 (IntAct/BioGRID) [PMID 12150911, 16429126, 21724601]; CCR4 (BioGRID) [PMID 29158339]; EMG1 (IntAct) [PMID 16429126]; ESF1 (IntAct) [PMID 16429126]; FAF1 (IntAct/BioGRID) [PMID 16762320]; GBP2 (IntAct) [PMID 16429126]; IMD2 (IntAct) [PMID 16429126]; IMP3 (IntAct) [PMID 16429126]; IMP4 (IntAct/BioGRID) [PMID 12150911, 16429126]; KRI1 (IntAct) [PMID 16429126]; KRR1 (IntAct/BioGRID) [PMID 11805826, 12150911, 16429126]; LTV1 (IntAct) [PMID 16429126]; NOB1 (IntAct) [PMID 16429126]; NOC4 (IntAct/BioGRID) [PMID 12150911, 16429126, 29361028]; NOP14 (IntAct/BioGRID) [PMID 12150911, 16429126]; NOP56 (IntAct/BioGRID) [PMID 12150911, 16429126]; NOP58 (IntAct/BioGRID) [PMID 11805837, 12068309, 12150911, 14759368, 16429126, 16554755 and 1 more]; NOP9 (BioGRID) [PMID 17956976]; ORC1 (BioGRID) [PMID 20595233]; PNO1 (IntAct) [PMID 16429126]; PRO1 (IntAct/BioGRID) [PMID 11805837]; PWP2 (IntAct/BioGRID) [PMID 11805826, 12150911, 16429126, 21724601]; RCL1 (IntAct/BioGRID) [PMID 12150911, 16429126]; RPL27A (IntAct) [PMID 16429126]; RPL30 (IntAct) [PMID 16429126].
RRP9 interacts with RPL36A (IntAct) [PMID 16429126]; RPS13 (IntAct/BioGRID) [PMID 12150911, 16429126]; RPS17A (IntAct) [PMID 16429126]; RPS17B (IntAct) [PMID 16429126]; RPS20 (IntAct) [PMID 16429126]; RPS3 (IntAct) [PMID 16429126]; RPS5 (IntAct/BioGRID) [PMID 12150911, 16429126]; RRP12 (IntAct) [PMID 16429126]; RRP36 (IntAct) [PMID 29054886]; SSA1 (IntAct) [PMID 19536198]; SSA2 (IntAct) [PMID 19536198]; TIF1 (IntAct) [PMID 16429126]; TOM1 (BioGRID) [PMID 27552055]; TSR1 (IntAct) [PMID 16429126]; UTP15 (IntAct/BioGRID) [PMID 12150911, 16429126]; UTP18 (IntAct) [PMID 16429126]; UTP20 (IntAct/BioGRID) [PMID 11805837, 12150911, 16429126, 21724601]; UTP4 (IntAct/BioGRID) [PMID 12150911, 16429126, 22431976]; UTP6 (IntAct/BioGRID) [PMID 12150911, 16429126].